PMC9842679-41421 2022 490 MOESM6 ESM.xlsx-SMC Down-Gene
Homo sapiens, Enrichr library Rummagene signatures

Study: PMC9842679
Set type: gene sets mined from supplementary tables of open-access papers
Resource: https://rummagene.com/

Labelled down (68):
ABLIM1, ADAM23, ANGPT4, ANO2, ARHGAP30, BCL6, BMPR1B, CASTOR2, CASTOR3P, CCND3, CHD5, CHRM2, COLEC12, CPM, CSDC2, CTNND2, DENND3, EEF2K, ELMO1, FGF12, FHL2, FKBP5, FPGT-TNNI3K, FSTL4, GALNT17,
GGT5, GRIA1, GRXCR2, HIF3A, HOGA1, IP6K3, JUP, KLF15, KRTAP5-10, KRTAP5-2, KRTAP5-7, LGR6, MGAT4C, MS4A6A, MS4A6E, MYBPC3, MYH7B, NNMT, NPL, OCA2, PACRG, PHACTR1, RANBP3L, RBFOX1, RINL,
SAMHD1, SCN5A, SLC22A23, SLC44A2, SLC4A3, SLC7A6, SLC7A8, SPDYA, SPTB, SRL, SUSD5, TENM3, TIPARP, TMEM144, TNNI3K, TOB2, TRIM36, ZBTB16
